Organism: Xenopus laevis
Source: Alliance of Genome Resources disease annotations
Evidence codes: IEA electronic annotation

Associated genes (2):
- tmem53.S (transmembrane protein 53 S homeolog): implicated via orthology, IEA based on TMEM53 (Hsa)
- tmem53.L (transmembrane protein 53 L homeolog): implicated via orthology, IEA based on TMEM53 (Hsa)

Disease: craniotubular dysplasia Ikegawa type
A craniodiaphyseal dysplasia characterized by childhood-onset short stature in association with macrocephaly, dolichocephaly, or prominent forehead that has material basis in homozygous or compound heterozygous mutation in the TMEM53 gene on chromosome 1p34.1.
Identifier: DOID:0112340
Synonyms: CTDI; TMEM53-RELATED CRANIOTUBULAR DYSPLASIA
Parent terms: is a autosomal recessive disease; is a craniodiaphyseal dysplasia
